receptor complex
Homo sapiens, Harmonizome dataset COMPARTMENTS Text-mining Protein Localization Evidence Scores

Any protein complex that undergoes combination with a hormone, neurotransmitter, drug or intracellular messenger to initiate a change in cell function. (Gene Ontology, GO_0043235)

Set type: cellular component
Association: protein-cellular component associations from automated text-mining of biomedical literature
Measurement: association by text-mining

Genes (1644):
CD4, BMPR2, FN1, TRAC, BMP4, BMPR1A, ITGA4, BMP2, TGFB1, SEBOX, IL2, CD79A, CD5, AHR, CD79B, NOG, LY96, BMPR1B, ITGA2, BMP7, MADCAM1, ITGA5, CD40, VCAM1, ITGA6,
LIFR, TLR4, CD19, CD3G, CYP1A1, TNFRSF6B, LCK, BCR, CD44, NR3C1, TNFRSF1A, SMAD5, IL6R, IL4, SRC, GDNF, IL6, BMP6, TNF, TNFRSF19, SELL, TGFBR1, SMAD4, GNG8, ICAM1,
IL2RA, SYK, CNTFR, ACVR2A, JAK1, CD40LG, SPP1, ACVR1, TGFBR2, CNTF, RAG2, TNFSF9, INSR, LYN, THY1, CD3D, ACVR1B, OSM, SMAD2, FYN, NRTN, JAK2, CD247, STAT3, LAMB2,
SMAD6, ITGAV, CD27, OSMR, HLA-B, AKT1, ID1, ITGA2B, RTN4R, SMAD9, IL7R, TNFRSF12A, CHRD, IL20RA, CD47, TNFRSF18, TNFRSF11B, CD69, ITGB3, INS, CXCL9, IFNA1, ITGAE, ITGA3, IL7,
CSF2, JAK3, ITGAL, TNFRSF9, KLRD1, LINGO1, ESR1, FASLG, CD22, CD38, TNFSF8, ENG, RAG1, GDF9, THBS1, NGFR, ACVRL1, TRAF6, ITGB1, CD151, IL31, IFNAR2, CD2, MYD88, IL22RA1,
MMP9, NCAM1, NRP1, RET, BMP15, CD72, STAT1, NOTCH1, ID3, KLRC1, IFNL2, IL3, VWF, IL1B, NGF, CD70, IL26, PTPN11, AR, IL5, IFNAR1, GDF5, TLR2, PSPN, MMP2,
GRIA1, SMAD3, CD9, TNFRSF14, ITGAM, GFRA1, SMAD7, CTLA4, IFNGR1, KLRC2, HSP90AA1, CSF2RA, IL15, LCP2, CD81, SHH, IGF1, CD58, IL20RB, IFNL1, ITGB2, ALPG, LILRP1, ALPL, TNFRSF1B,
ALPP, CD34, TYK2, JUN, ACVR1C, FGF1, SEMA3A, FCER1G, RSF1, OMG, ITGB4, FGF2, CD48, TRADD, BMP5, LTBR, PLCG1, IL13, PGR, PTPN3, PXN, ERBB3, VEGFA, SMO, CD276,
ERBB2, CCL25, PTCH1, FADD, FST, CRLF2, TNC, CTF1, RAC3, TNFSF4, RAC1, TNFSF18, KLRK1, BLK, STAT6, IRAK1, CXCL12, VAV1, PLAU, CALCRL, BMP3, TNFSF10, ARTN, ITGA1, EGFR,
CDH1, ACVR2B, IL18RAP, TRAF5, CD36, TNFRSF25, GDF2, PLXNA1, GRIA4, PTPRC, LRP6, VCL, IL4R, EPOR, NT5C, TNFSF11, GRB2, TNFRSF10D, PTK2, KLRA1P, IL11, TSLP, SOCS3, GNA15, PTCRA,
RUNX2, RAMP1, GNA11, TNFSF13B, TYROBP, FOXP3, IL10, SELE, IRAK4, CD7, CBL, PTH, TRAF1, TSPAN12, TCF3, KDR, IL1R1, TGFB3, KLRB1, CD8B, TFRC, CYP1B1, ALB, SLC6A7, PAX5,
NOTCH3, ERBB4, COL17A1, TF, KL, HRAS, CUBN, LILRA3, CD1D, CD86, SCARB2, CD80, HLA-A, CCND1, IFNL3, CNIH2, CDR1, SCARB1, SELP, PDGFB, NOTCH4, LGALS3, TRAF3, ARNT, TLR1,
CCR5, KLB, FOS, IL22, LRP5, CYP1A2, ZNF354B, ID2, GP6, GP9, BTK, IL1A, RAMP2, PRL, ITGB7, IL1RAP, RAMP3, BGLAP, SMURF1, MIF, IBSP, MSX2, TGFB2, FGFR1, CTDNEP1,
CASP8, HTR3A, COL7A1, OR8B3, LHCGR, CD55, CR2, ITGB6, GNRH1, PLXNA4, CDC42, TCF12, TNFRSF11A, MSX1, TNFRSF13C, PRF1, ZFYVE16, B2M, RRAS, TMC6, FCER2, NFKBIA, FGF23, POMC, EFCAB5,
SLIT2, PLCG2, AKAP17A, CRNN, HLA-C, SMAD1, PTPN12, DBI, CD74, TP53, IFNGR2, GRIN2B, BTLA, ILK, GRIN2A, MERTK, PTPRD, IL18BP, ICAM2, NTN1, IHH, MMP1, SERPINE1, STAT2, IRS1,
NODAL, TANK, IL10RA, CD63, LTA, CXCL8, SIGLEC10, NSF, ZMYND11, TOMM20, ICAM4, FCGR2B, RIPK1, ADCY2, FLT3, LILRA2, IL21, CD28, VIP, PLG, NCR1, BCL2L1, AICDA, MMP14, ITGB8,
MAG, GABBR1, GNGT1, SDC4, MUSK, IL13RA1, TK1, MGAM, NID1, IGHV5-51, CCR7, CD160, SERPINA6, PTPN6, MAPK14, FCAR, ALK, IL17A, KNG1, FCGR1A, C5AR1, SOST, IL17RE, RTN4, TAB1,
TNFRSF21, IL17RC, PTEN, DAG1, HJV, AIP, MS4A7, B3GAT1, TSPAN1, RHO, ICAM3, DLL1, CCL2, NDP, NPNT, FKBP1A, MET, TNFRSF10B, BMP1, FLT1, IL18, FGF21, PAX2, SORT1, ADAM2,
CD24, CRIPTO, CLEC4E, CD37, CAV1, KIR3DL2, IFNA2, PRLR, IGHV4-39, EPO, FSHR, CNIH3, HAMP, ITGA7, DRD2, IL12RB1, CASP3, THPO, ZHX2, SDC1, CSK, ADM2, DNTT, CD6, IL6ST,
BDNF, CCN2, DLX5, BMPER, MICA, PTGS2, KIR2DL2, LILRB1, MAPK8, IFNLR1, TOX4, IL2RG, ADM, RELT, KCTD9, WNT5A, HTR1A, PHYH, LRP2, MAPK3, CCL3, IFNA8, GFRA2, GHR, PTHLH,
LILRA1, TRH, PIK3CD, CSF1R, GATA3, TLR6, SPIB, OR10A4, HGF, MGAT5, TAT, SIRPA, AMHR2, HOXD3, IL31RA, PREB, ITGA11, NEO1, MMP13, SST, IRAK2, MARK2, AOC3, CDR2, LAMA2,
TNS1, DKK1, IGHV3-30, CCL21, CALCR, SOX9, CXCR2, FGF8, CD33, CRK, CD82, OLFM2, CCL5, MS4A1, CXCL10, IGFBP1, ERVW-1, FZD4, TNFRSF10C, CDKN1A, CXCR4, HLA-DRB1, CISH, OPRM1, IGBP1,
TSPO, CXCR5, CCL20, EGR1, PSMC6, CSF3R, ACKR1, MMP3, TRGV7, TRGV3, TRBV9, FGF7, GSTA3, GSTA2, GSTA4, CD180, GSTA1, HLA-E, TNFSF12, PLXND1, HBA1, CCR6, EGR3, MICB, GP1BB,
CCL17, IL19, ACAN, SPART, SDC2, RTP4, MDK, HBA2, DMD, CALM3, CALM2, CALM1, NKIRAS2, RASGRP1, LAMA4, SPARC, NIPA1, CHRNA4, TRAF4, BMP10, LPO, KITLG, CR1, CD1B, RPSA,
ITGA9, TIMP2, LBP, LYZ, MRO, L1CAM, CALCA, WSB2, SEMA3F, THBS2, VAV3, LAMA3, NRG1, HSPA4, CBLIF, CNTN5, MNX1, SMURF2, NPPA, SP7, IFNB1, BLNK, ESAM, VDR, PLXNA3,
SELPLG, PRDM1, TNFRSF4, NFAT5, NR3C2, EMCN, RUNX3, LAT, BHLHE22, IL17C, ELAPOR2, ACP3, OSCAR, F2R, PCDH8, TRIM26, GDF11, LGALS1, NTF4, EDN1, SOX3, DDT, GREM1, GET1, BMP8B,
CCL19, KLHL27, ADORA1, COL4A3, MFGE8, EDNRA, MPL, GET3, NISCH, MTOR, TLR9, HEY1, CXCR3, MAP3K1, BAMBI, CDH2, ANGPT1, COL18A1, BSG, TIMP1, ACD, FGF4, RAC2, IL27RA, CCL28,
CD3E, ADAM15, TOLLIP, HTR3B, KIR3DL1, MS4A5, GZMA, IDE, GPR176, STAT5B, LIMK1, IL1RN, HCK, DAB2, IVL, DLK1, TNFRSF13B, FPR1, FZD1, IAPP, IGH, RAB25, CD320, KRT1, FGF19,
KIRREL1, LRPAP1, AMIGO3, ZAP70, DDR1, GABBR2, IGF1R, GCG, MYOD1, CD53, ZBTB2, BCL11B, PPID, DCN, AMH, PLXNB1, MRC1, ARHGAP35, BIRC2, LEFTY2, HACD1, PLA2G1B, MBP, ANXA5, LTB4R,
LFNG, VAV2, CTSK, ANGPT2, FZD5, GDF10, NDST3, CDH5, MSTN, IL33, CD8B2, APOE, KIR3DL3, TNFRSF8, SSTR5, TRAF2, TGFBI, VSTM1, PPIG, HBEGF, CAND2, MIA, DNAH8, MGAT3, DAD1,
CIB1, STAT5A, ITGAX, TAL1, CNST, CSH1, SEMA3B, SOS1, EBF1, PDGFRB, FKBP4, IGHV3-9, TNFSF15, BCL2A1, CFLAR, NOS3, GPRIN2, WNT3A, KIR2DL1, KCTD8, GLB1, PTK7, LEPR, NTS, SP8,
CNPY4, IGHV1-2, NRP2, LDLR, ACTB, FGFR2, FUT4, CSH2, CD83, FYB1, ZNF346, DCC, KREMEN1, ZFYVE9, BAX, FGR, LEP, CCR9, OPRD1, OPRK1, GRIK1, MMP10, GLYR1, FCRL5, ST6GALNAC5,
TMLHE, NMRK2, GOLPH3, CYSLTR2, TLN1, FOXH1, RELN, APLNR, RAPGEF3, FBN1, AGPAT4, C4B, ITGA8, GAS6, CCL11, HYI, GRIA2, PBX3, HECW1, ADAM8, GPX2, AGPAT3, MDFI, ADORA2A, MLN,
MOG, SLCO4C1, GRM1, ADRA2A, EPX, IL33R, HAUS3, PMEPA1, IRS2, ADAM12, FERMT3, RAB11FIP1, FCER1A, TSPAN8, TPT1, FUT8, FPR2, HSP90AB1, UGT1A8, IRF4, CMTM7, ERCC6, SLAMF6, MMP25, GRIN2C,
COL4A2, CIB3, ISM1, CD101, CIB4, RNASE3, CCN1, UGT1A3, CMA1, IGHV4-34, MAP3K13, SEMA7A, UGT1A7, GALNT15, SLC22A16, UGT1A10, UGT1A4, UGT1A5, ETS1, DOCK1, SKI, B3GNT6, ZDHHC23, UGT1A9, STAP2,
ADAMDEC1, CCDC112, C3, CXCL2, MAGEA4, AK7, ZBTB48, ADAM21, SPIC, MCAM, BACE2, COL4A1, PBX2, JAM3, CD1C, SLC5A5, BCL6, APBB1IP, C8G, IL1R2, FGL2, IGLV7-43, GRIP1, CFC1, LEFTY1,
CA4, MAP3K12, SSH2, SSH3, RIPOR2, FIP1L1, BCL2, PAK1, C1GALT1C1, BCAP29, OAT, UGT1A1, CYP3A4, HECA, LAMC2, MST1, MFAP5, MAP3K8, PTAFR, PADI3, PRKCH, COL25A1, NKX2-3, ADAM9, LAG3,
NPB, LYPD3, IL13RA2, DST, MAP3K20, USP8, CRTAM, PROM1, HLA-DPB1, SPSB1, CLPS, MYF5, CT45A1, BCAM, PKD1, EMILIN1, SLA, TIA1, MAPK9, PAX3, CD8A, PKN1, PLPP3, AKR1A1, IGFBP2,
TLR7, NAT8, HOXB3, SOX17, CSPG4, MAPK10, SPN, PTGFRN, TREML1, OAS1, JAM2, MYOM3, DYNC1I2, SERPINB2, CD1E, IL23A, SPPL2A, RGS20, HSPD1, AIF1, RAB21, CCR1, GPC5, MS4A2, RGS1,
CCR3, EMILIN2, JUNB, PPARGC1B, CCL7, TNP1, POU2AF1, PELI1, DACT2, NUB1, CCND2, TRIM33, SBF1, IL9R, GDF3, LGALS4, NPTX1, SLC15A3, KRT13, CEBPZ, IL18R1, FREM1, ZFP36L1, UBA1, IL23R,
CSF3, NEDD9, INPP5D, PDE2A, XBP1, HOXA10, SIGIRR, PRAME, LATS1, CCR2, ENTPD2, KRTAP1-3, GRM2, PCLAF, EIF4A2, FRAS1, TAGLN, CADM1, DPT, TLR3, GNLY, VEGFC, BET1, CD93, CCL4,
DCXR, SSTR4, DOCK2, ADRA1D, CALD1, CSF2RB, PLXNC1, CYTH1, CYP26B1, CNTN1, FABP2, HIF1A, REL, STAT4, DHDH, RALA, FCGR2A, TLR8, ABL1, VIL1, TMEM51, TGM2, KRTAP1-1, LARS1, LAT2,
RUNX1, GLDN, MMP26, NTN4, STATH, KRT84, CXADR, SPRR3, CXCL13, CIB2, NDN, MRAP, CXCL14, XRCC6, GPX7, PHAX, TBX21, TP63, DOCK5, NRARP, LYVE1, HIVEP3, CLEC7A, MAP2K3, MIR181C,
SON, CLC, HCLS1, EPB41, BACH2, PDGFRA, GNRHR, SSTR1, PLAUR, SORBS2, KRT15, TNFSF14, SNRPD2, OTC, PCYT1A, PRSS58, FAS, SSH1, GIMAP4, SAT1, HDX, ADAMTS13, SOX1, MMP19, GRM4,
STRA8, NELFCD, SOS2, PIP4K2B, LAMA5, GRB14, NKAP, FGF9, FHL2, APOBEC3G, PLVAP, SOD1, SFMBT1, LPAR2, DLL4, RPRM, ITGB5, MRPL49, EPHB1, TCFL5, STX2, GPR17, PRSS16, PSMB11, CSN2,
STK4, ADGRB1, PDLIM4, PRP4K, LMO1, P2RX7, TREM1, TLK1, CCL15, MAP4K5, SAMD1, JAML, TNR, FUT7, LAMB3, CTSW, ADORA3, STX1B, ADRB2, CPB2, MYH11, CACNA1E, CARD17P, SRRM2, RORC,
CAVIN2, SORBS1, PRKD3, PTBP2, ARNT2, KCP, PTPN2, BEX3, CASR, MEOX1, MKI67, TM4SF4, B4GALNT1, LAD1, MAPRE1, MIXL1, FAP, FES, NFKBIL1, PTPRZ1, IL2RB, FSTL1, SLC25A30, GAL, NDST4,
SKAP1, SPP2, SGCD, GLI2, PTGIR, THEMIS, ZP3, SUPT16H, CTDSP1, CDCA2, CPA6, FGF10, TRIAP1, GLMN, FASN, STAB2, VLDLR, ZNF148, OSR1, SUCLG1, NRCAM, CHPF, ETFA, SPI1, PEPD,
MAP3K14, BANF1, EDAR, ST3GAL3, TNFRSF10A, H2BC6, H2BC8, H2BC10, DPF2, TIRAP, FGF22, PIK3C2B, CACNA2D2, RASGRP3, TFR2, PMP22, MYOM1, LYL1, NSMAF, OXTR, ACOT1, PIK3CB, DUSP22, CKS1B, MIR21,
HUWE1, TNFRSF17, HES1, HDAC7, MAP2K1, EIF4EBP3, APLN, HEY2, CSHL1, PKD1P6, TEC, DYRK1A, MAOA, CPB1, COPS5, NPTN, KLC2, GLIS2, BARX1, CXCR6, CUL4B, MIR4315-2, MIR4315-1, FERMT1, PSMC2,
ST6GAL1, PPM1H, GLIPR1, DLX3, CHAD, CHAC1, AKAP1, FERMT2, PLK4, IGF2, TRIP6, OLIG1, FAM3B, HOXA11, COL6A1, HOXC8, HMX3, GAB2, HLA-DQB3, SMOC1, PPP3R1, TXK, BEND3, PRSS1, GNAS,
PTGIS, MPI, TPM3, PLBD2, TCHH, NOX1, HLA-DRB5, CCL4L2, FCGR3A, TPO, FBLN2, TNFSF13, NTRK1, ICOS, F10, HLA-DRB4, ST6GAL2, SLCO1B3, HELLS, CCL4L1, MVK, GRM5, CLU, PRSS3, CDKN1B,
SEPTIN4, TMPRSS6, CERS4, RTEL1, DKK4, PMAIP1, PRMT2, MCOLN1, AGT, RHOA, CNN1, MTDH, FBLN1, RBMXL1, FCHO2, MAPKAPK5, SLC3A2, SH3KBP1, DNAJC15, ODAM, GHSR, RTKN, UNC119, PRX, MMP15,
MEFV, XCL1, XIAP, SLC18A3, HSPA8, KLF6, CACNB4, FMOD, NFATC2IP, SDHA, S100A8, GLI3, TBXAS1, HOXB6, TRIP10, CEMP1, PLEC, HRC, PKM, UTRN, ADAM33, KLC3, MINDY3, ADAM23, ECSIT,
MAP3K4, CD200R1, OSTC, KIDINS220, MECOM, CTSG, HSPE1, ITGB1BP1, NKX2-2, TNFAIP3, SLURP1, OMD, TOB2, SFTPC, SLC6A4, PAX1, DCT, NDST2, TFDP3, HOXD12, NEUROD1, SRRM1, RBSN, LAMB1, EMC3,
DSC2, BCL2L2, MLKL, RP9, TDP2, WNT7B, CEACAM6, ATP6V0A1, RBMX, BCAP31, GDF6, AKAP11, RDH11, THBS3, HK2, SMOC2, SLAMF1, WDR48, SOX2, ADAM19, RPS6KB1, TBX18, ACOT7, HPX, BMP2K,
ADIPOQ, ADAM28, ST13, MEGF6, CLIP1, VASH1, FCHO1, ELN, HOXB9, YOD1, LPP, EI24, KCNA5, TEF, ERAP1, CCN3, HEBP2, CHL1, TRNAU1AP, HES4, LUM, CD209, KRAS, LGALS8, TMEM11,
CGN, OAS2, MEIS2, ADGRL1, ENPP2, TFAP2C, CCL13, PAX6, CCT4, CDKN2D, JMJD6, CCNG2, GREM2, PDCD6IP, PHB2, BAG4, LOX, VCAN, SIX1, RELB, HAND2, KCNMA1, EFEMP2, DOCK4, ARHGAP5,
GPANK1, AXL, ARRB1, NUMB, AKAP13, GSTP1, CBLN2, NCF2, RXRA, DAPP1, JCHAIN, KHDRBS1, PTGDS, FOXE3, IKBKB, NDUFAB1, EPHA7, TDO2, TIAM1, HADH, MBTPS1, DIAPH2, SMPD2, CACYBP, ATL1,
CYP7A1, CYP2C9, CFP, SLC50A1, GH1, PACSIN2, TXNRD2, NIPAL4, S100A4, GZMB, PIM1, ARF3, SLCO1B1, LGALS7B, FGF13, MAML1, CNR1, SPAG9, CRADD, YIPF2, PGM3, AHSG, GYPA, IRF6, WNT2,
PKP1, VPREB1, FOXI1, ALDH1L1, RBBP7, ISL1, TPD52, RGMA, RALGDS, KRT9, SEMA3C, XAF1, ADAMTS3, COL5A1, EN1, AFDN, DUSP5, DFFA, SELENBP1, USF2, NAA10, RAE1, CRKL, GPR135, FHL1,
MAP3K7, ITK, CAMK2G, UBE2N, MMP8, AKT3, TMPO, NR5A2, IL32, S100A9, MDC1, DYNLRB1, HEYL, ROCK1P1, CHRDL1, PTK2B, SLC35B2, NPHP1, MPO, DGKA, NDUFA5, KRT14, IER3, TIMP4, SLC6A6,
PRG1, B3GAT2, PIGA, GZMH, ADRB3, RPE65, CAPRIN1, FOXN1, EPB41L1, CTSD, CLMP, BCL11A, HOXD11, NFKBIB, NUCB2, TRAPPC9, MATN1, RAB4A, NR1I3, HM13, OTX2, MEF2C, DNM2, PTPRA, WNT1,
SHC1, ITPKB, MYO10, C5, BRCA2, CD52, RECK, PAK2, NQO1, TCL1A, NTRK3, EPS15L1, HLA-DMA, CORO1A, HGS, POLM, RBX1, ADIPOR2, MESP1, PLXNA2, ANXA2, MGP, HOPX, HDAC4, ACSL3,
RIPK3, CUL3, EMP2, CCNG1, PTPA, DFFB, POSTN, MAGEA3, DDR2, GCLC, MAP4K4, RELA, CD59, ZFP36, BCL2L11, ANXA1, NCOA2, RASA1, TYRO3, UNK, SH3BP5, COL10A1, GKN2, ELOVL6, TUBB2A,
PRKD1, ADAMTS4, LSS, PLEK, PEX5, TRIM37, KCNK3, CD200, LEF1, BGN, MAP4K2, COMP, FBXO17, CXCL6, HNRNPL, NTF3, KRT19, STAMBP, NFASC
